# Dyggve-Melchior-Clausen syndrome

Organism: Homo sapiens
Source: Enrichr library Rare Diseases AutoRIF ARCHS4 Predictions
Set type: genes associated with a disease
Resource: https://amp.pharm.mssm.edu/geneshot/

Genes (200):
MGAT1, CTDSP2, AKT1, SZRD1, RCN3, SERPINH1, CD151, FSTL1, TMBIM1, APH1A, IGFBP7, COL3A1, LAMC1, NIBAN2, TBC1D2B, EHD2, EMILIN1, FAM114A1, CDC42BPB, CD81, NID1, LOXL2, FKBP9, SELENOM, FKBP10,
MOGS, TSPAN4, ADAMTS2, INF2, HEG1, COL6A2, MMP14, BMP1, TMEM127, COPZ2, CAPNS1, RRAS, SH3PXD2B, ADGRA2, PLXNB2, TBC1D9B, ADAM33, LTBP4, CDC42EP1, SCARF2, SNX33, KIRREL1, AEBP1, MYO1D, COL6A1,
ISY1-RAB43, LRP10, PLOD1, B3GNT9, SOD3, SEC61A1, CREB3L1, UPF1, TLN1, WDR1, ZYX, LMNA, CRTAP, ERF, PCOLCE, COL12A1, GRN, CTHRC1, HTRA1, C1S, VASN, CKAP4, ZDHHC5, MYO1C, SLC39A7,
RRBP1, PRRX1, C1QTNF1, CCDC80, FBLN2, H6PD, CHPF2, SORBS3, TNFRSF1A, RAB5C, FBN1, LGALS1, PLXND1, P4HB, C1R, SELENON, NCOR2, LRP1, IL13RA1, POFUT2, LAMP1, MRC2, MGAT4B, IGFBP6, SPARC,
ANXA11, ACTN1, TNS2, RUSF1, BDKRB2, CHPF, NDST1, GRINA, SDF4, TWIST2, GAA, ANGPTL2, SLC4A2, FN1, GNAI2, ECE1, COL5A1, FLNA, THBS2, ERGIC1, HDLBP, GNS, LOX, CALR, SERPING1,
COL5A2, CLEC3B, SNX9, CD63, MRGPRF, PRELP, SLC12A4, GANAB, GNB2, TMEM214, MYL9, FBLN1, LAMB2, GAS6, INPPL1, COL18A1, SYDE1, ABL1, CYBRD1, TIMP2, HTRA3, PNPLA6, MVP, TPM4, MARVELD1,
FBLN5, IGFBP4, COL1A1, LRRC32, MAPKAPK2, EFEMP2, NUCB1, MXRA8, TAOK2, LAMA4, SBNO2, ITGB5, LOXL1, SLC38A10, PDGFRB, LASP1, SURF4, COL16A1, TNS3, CAVIN1, PXDC1, PARVA, LTBP2, NAGLU, PODN,
CTSK, ISLR, ZC3H7B, COL6A3, EPAS1, COPG1, CYB5R3, MMP2, ACTN4, ENG, CD248, MXRA5, SSC5D, CDH11, CNOT12, EVC, MYH9, LAMB1, SEC24D, QSOX1, DDR2, RAB3IL1, NBL1, TFE3, MFAP4
